Organism: Canis lupus familiaris
Source: Gene Ontology annotations
Aspect: biological process
Evidence codes: IEA electronic annotation

Genes annotated directly (1):
- ABCB4 (ATP binding cassette subfamily B member 4): involved in, IEA

Further genes annotated to more specific terms (1):
FASLG

GO term: positive regulation of phospholipid translocation
Any process that increases the frequency, rate or extent of the translocation, or flipping, of phospholipid molecules from one monolayer of a membrane bilayer to the opposite monolayer.
Identifier: GO:0061092
Parent terms: is a positive regulation of cellular component organization; is a regulation of phospholipid translocation; is a positive regulation of phospholipid transport
Regulates: positively regulates phospholipid translocation
Child terms with annotated genes: positive regulation of phosphatidylserine exposure on apoptotic cell surface (1)
